midazolam
Homo sapiens, Harmonizome dataset GeneRIF Biological Term Annotations

Set type: biological term
Association: gene-biological term associations from literature-supported statements describing functions of genes
Measurement: association by literature curation

Genes (7):
- ABCB1 (ATP binding cassette subfamily B member 1)
- ABCG2 (ATP binding cassette subfamily G member 2 (JR blood group))
- CYP3A4 (cytochrome P450 family 3 subfamily A member 4)
- CYP3A5 (cytochrome P450 family 3 subfamily A member 5)
- GABRG2 (gamma-aminobutyric acid type A receptor subunit gamma2)
- IL6 (interleukin 6)
- POR (cytochrome p450 oxidoreductase)
